Organism: Homo sapiens
Source: Harmonizome dataset TISSUES Text-mining Tissue Protein Expression Evidence Scores
Set type: tissue
Association: protein-tissue associations from automated text-mining of biomedical literature
Measurement: association by text-mining

Genes (31):
FGF4, ESX1, ELF5, DCTD, TFEB, ESRRB, MRC1, HAND1, PARG, PLK4, CDX2, EOMES, IMMT, LIFR, CDH11, PKD1P6, TRAC, CLDN4, PLK1, ID2, MAPK9, PKD1, HSD17B6, PLCG1, NTF4,
LGALS7, CLDN7, ANPEP, SOCS3, DLL1, NGF

Gene list: trophoblast stem cell line
Tanaka et al have reported that a culture of mouse blastocysts or early postimplantation trophoblasts in the presence of FGF-4 permits the isolation of permanent trophoblast stem cell lines. (BRENDA Tissue and Enzyme Source Ontology, BTO_0004773)
